Organism: Homo sapiens
Source: Harmonizome dataset HMDB Metabolites of Enzymes
Set type: metabolite
Association: protein-metabolite associations by manual literature curation
Measurement: association by literature curation

Genes (34):
APOA1, APOA4, APOA5, APOB, APOC3, APOE, CD36, CEL, CES1, CETP, CPT1A, CPT1B, CPT2, DGAT1, DGAT2, LIPA, LIPC, LIPE, LIPF, LIPG, LPL, MGLL, MOGAT1, MOGAT2, MOGAT3,
MTTP, P4HB, PLB1, PNLIP, PNLIPRP1, PNLIPRP2, PNPLA3, PNPLA4, SLC27A1

Gene set: TG(22:4(7Z,10Z,13Z,16Z)/22:1(13Z)/18:4(6Z,9Z,12Z,15Z))
Link: http://www.hmdb.ca/metabolites/HMDB54760
